Disease: autoimmune disease of the nervous system
Species: Homo sapiens
Database: Alliance of Genome Resources disease annotations
Description: An autoimmune disease affecting the nervous system.
Identifier: DOID:438
Synonyms: autoimmune disorders of the nervous system; autoimmune nervous system diseases; autoimmune nervous system disorder; nervous system autoimmune disorders; Nervous System Immune Diseases; nervous system immune disorders
Parent terms: is a autoimmune disease; is a nervous system disease
Child terms with annotated genes: Aicardi-Goutieres syndrome (9); autoimmune disease of central nervous system (148); autoimmune disease of eyes, ear, nose and throat (22); autoimmune disease of peripheral nervous system (54); Vogt-Koyanagi-Harada disease (7); Stiff-Person syndrome (3); polyradiculoneuropathy (10); central nervous system vasculitis (22)
Evidence codes: IDA direct assay

Associated genes (2):
- ALDOC (aldolase, fructose-bisphosphate C): implicated, IDA PMID:16356555
- ANXA5 (annexin A5): implicated, IDA PMID:15486486

Further genes annotated to more specific terms (201):
A2M ACAN ACHE ADAMTS14 ADAR ADIPOQ ADRB2 AGER AGT AIRE APOA1 APOA4 APOC2 AQP4 ARPC5 B4GALT5 B4GALT6 BCHE BCL2L2 BDNF C2 C3 C6 CA1 CACNA1A
CACNA1B CAT CAV1 CCL1 CCL13 CCL2 CCL5 CCL7 CCR3 CCR5 CD24 CD28 CD36 CD40 CD40LG CD46 CD59 CD80 CD86 CFB CHAT CHI3L1 CHIA CHIT1 CHRM1
CHRNA1 CIITA CLEC16A CMPK2 CNP CNTF COL1A1 CRP CSF2 CSPG4 CST3 CTLA4 CTSB CTSL CTSS CTSV CXCL10 CXCL8 CXCL9 CXCR3 DLL1 EDN1 ELN ESR2 FAS
FASLG FCGR2A FCGR3A GABRA3 GAD2 GC GDNF GLI1 GRM8 GRN GSTM1 GSTM3 GSTP1 GSTT1 H6PD HAVCR1 HCRT HDAC1 HLA-A HLA-DPB1 HLA-DQA1 HLA-DQB1 HLA-DRA HLA-DRB1 HLA-DRB3
HLA-DRB5 HSD17B4 HSP90AB1 HSPA8 ICAM1 IFIH1 IFNB1 IFNG IGF1 IGF2 IGFBP3 IL10 IL13 IL15 IL17A IL18 IL1A IL1B IL1RN IL2 IL21 IL21R IL23R IL2RA IL2RB
IL3 IL32 IL4 IL4R IL6 IRF5 ITGB2 JAG1 KIF1A KIF1B KIF5A KLC1 LRCH1 LSM11 MAG MBL2 MBP MFGE8 MMP12 MMP19 MMP2 MMP9 MOG MPHOSPH9 MT-ATP6
MT-ATP8 MT-ND1 MT-ND2 MUSK MYOG NDUFS2 NECTIN2 NEFH NEFL NGFR NOD2 NOG NOTCH4 PADI2 PHACTR2 PLA2G7 PMP22 PNMT POLG PPARG PRF1 PRKN PSMB9 PTPN22 PTPRC
RAPSN RGMA RHOA RNASEH2A RNASEH2B RNASEH2C RNU7-1 S100B SAMHD1 SERPINE1 SH2D2A SHH SLC11A1 SOX2 SPP1 STAT4 TAP2 TIMP1 TLR4 TNF TNFRSF1A TNFSF9 TRAK1 TREX1 TSHR
VDR
